Organism: Homo sapiens
Source: Enrichr library Azimuth Cell Types 2021
Set type: marker genes of a cell type
Resource: https://azimuth.hubmapconsortium.org/

Genes (14):
KRT15, CCND2, LAMB3, FHL2, TNS1, KRT19, SFN, S100A2, DST, KRT17, KRT5, PERP, CLDN1, ITGA2

Set: Basal CL0000646
